# PMC3146522-pone.0022983.s001.xls-Gene down-regulated-Gene Symbol

Organism: Homo sapiens
Source: Enrichr library Rummagene signatures
Set type: gene sets mined from supplementary tables of open-access papers
Resource: https://rummagene.com/

Labelled down (25):
BMF BMPER CBR3 CTSC CTSK FABP4 FBLN1 FOXN3 FZD8 HIPK2 HOXC10 HTRA3 IL4I1 MPPED2 POSTN RASD1 RGS10 RGS5 ROM1 SPEG SYNPO2L TACC1 TNXA TNXB ZKSCAN1

Study: PMC3146522
